# Achene

Organism: Homo sapiens
Source: Enrichr library Jensen TISSUES
Set type: genes or proteins expressed in a tissue or cell type
Resource: http://tissues.jensenlab.org/

Genes (10):
- CAD (carbamoyl-phosphate synthetase 2, aspartate transcarbamylase, and dihydroorotase)
- COL27A1 (collagen type XXVII alpha 1 chain)
- KDELR1 (KDEL endoplasmic reticulum protein retention receptor 1)
- KRTAP1-1 (keratin associated protein 1-1)
- MIS18A (MIS18 kinetochore protein A)
- MT-ND1 (mitochondrially encoded NADH dehydrogenase 1)
- MTRR (5-methyltetrahydrofolate-homocysteine methyltransferase reductase)
- OPA3 (outer mitochondrial membrane lipid metabolism regulator OPA3)
- PES1 (pescadillo ribosomal biogenesis factor 1)
- RAB25 (RAB25, member RAS oncogene family)
